Organism: Schizosaccharomyces pombe
Source: PomBase single-locus phenotype annotations

Genes whose perturbation gives this phenotype (1):
- mdm31 (protein Mdm31): mdm31delta (deletion, cell growth assay) PMID:25483891

Phenotype: normal mitochondrial membrane cardiolipin level
A cell phenotype observed in the vegetative growth phase of the life cycle in which the amount of cardiolipin measured in membranes that form the mitochondrial envelope is normal (i.e. indistinguishable from wild type).
Identifier: FYPO:0004947
Synonyms: normal level of cardiolipin in mitochondrial membrane; normal mitochondrial cardiolipin level; normal mitochondrial membrane cardiolipin level during vegetative growth
Parent terms: is a normal cellular cardiolipin level
